# retinoic acid 4-hydroxylase activity

Organism: Homo sapiens
Source: Harmonizome dataset GO Molecular Function Annotations 2025
Set type: molecular function
Association: gene-molecular function associations from curated gene annotations
Measurement: association by literature curation

Catalysis of the conversion of retinoic acid to 4-hydroxy-retinoic acid. (Gene Ontology, GO_0008401)

Genes (10):
- CYP26A1 (cytochrome P450 family 26 subfamily A member 1)
- CYP26B1 (cytochrome P450 family 26 subfamily B member 1)
- CYP26C1 (cytochrome P450 family 26 subfamily C member 1)
- CYP2C18 (cytochrome P450 family 2 subfamily C member 18)
- CYP2C8 (cytochrome P450 family 2 subfamily C member 8)
- CYP2S1 (cytochrome P450 family 2 subfamily S member 1)
- CYP2W1 (cytochrome P450 family 2 subfamily W member 1)
- CYP3A4 (cytochrome P450 family 3 subfamily A member 4)
- CYP3A5 (cytochrome P450 family 3 subfamily A member 5)
- CYP3A7-CYP3A51P (CYP3A7-CYP3A51P readthrough)

Link: http://amigo.geneontology.org/amigo/term/GO:0008401
